Organism: Schizosaccharomyces pombe
Source: PomBase single-locus phenotype annotations

Genes whose perturbation gives this phenotype (9):
- gcn2 (eIF2 alpha kinase Gcn2): gcn2delta (deletion, Other) PMID:17369398
- rfc3 (DNA replication factor C complex subunit Rfc3): rfc3-1 (amino_acid_mutation, Not assayed or wild type, microscopy) PMID:10588638
- sty1 (mitogen-activated protein kinase Sty1): spc1-M13 (unknown, Not assayed or wild type, microscopy) PMID:9154834
- rad3 (ATR checkpoint kinase Rad3): rad3delta (deletion, Flow cytometry data) PMID:12960401
- wis1 (mitogen-activated protein kinase kinase Wis1): wis1delta (deletion, microscopy) PMID:9154834
- crb2 (DNA repair protein): crb2delta (deletion, microscopy) PMID:9928931; crb2delta (deletion, microscopy) PMID:14739927
- rad9 (checkpoint clamp complex protein Rad9): rad9delta (deletion, microscopy) PMID:11058134; rad9-S4 (amino_acid_mutation, Not assayed or wild type, microscopy) PMID:11058134; rad9-S5 (amino_acid_mutation, Not assayed or wild type, microscopy) PMID:11058134
- cds1 (replication checkpoint kinase cds1): cds1delta (deletion, cell growth assay) PMID:12960401
- myh1 (DNA adenine glycosylase Myh1): myh1delta (deletion, microscopy) PMID:18675827

Further genes annotated to more specific terms (16):
gcn1, set9, csk1, chk1, rad1, rum1, rad26, rad51, kpa1, rad17, eso1, rad8, hus1, rhp18, mrc1, pdp1

Phenotype: abnormal mitotic cell cycle regulation during cellular response to UV
A cellular response phenotype observed in the vegetative growth phase of the life cycle in which the regulation of the mitotic cell cycle in response to ultraviolet light (UV) is abnormal. Normally, cell cycle progression is slowed or arrested transiently following exposure to UV. The most common abnormality is for the cell cycle to progress as in the absence of UV exposure.
Identifier: FYPO:0004254
Synonyms: abnormal cell cycle regulation during cellular response to UV; abnormal cell cycle regulation during cellular response to UV during mitotic cell cycle; abnormal mitotic cell cycle delay following UV exposure; abnormal mitotic cell cycle regulation during cellular response to ultraviolet light; abnormal mitotic cell cycle regulation during cellular response to UV during vegetative growth; abnormal mitotic cell cycle regulation in response to UV
Parent terms: is a abnormal regulation of mitotic cell cycle; is a abnormal cellular process during vegetative growth
Child terms with annotated genes: abnormal mitotic DNA damage checkpoint during cellular response to UV (10); abnormal mitotic cell cycle regulation during cellular response to UV during mitotic G1 phase (11)
